NR2F1 (nuclear receptor subfamily 2 group F member 1)
Homo sapiens, ChEA3 tissue library, endocrine glands

Content: genes co-expressed with the factor in samples of this tissue

Co-expressed genes (300):
NEURL1B FAM43B C11orf96 PGM5 PDE2A APOE SHISA8 VTN KCNJ5 C2CD2 SEMA6A SERPINA5 LY6D COQ8A EMILIN1 EDNRB CAMK1 ADAMTSL2 ALKAL2 IQSEC1 ASTN1 HS6ST1 HGF CSDC2 FBLN5
AOC3 NDRG4 LAMC3 BABAM2 TRIB2 KLF14 DENND2B SREBF1 SLC16A9 TNXA DAAM2 SH3RF3 FBXL7 ZNF275 NXPH1 GATA6 DDR2 SLC23A2 RUNDC3B PASK PLXNB3 MYO7A CNTFR GASK1B PDZRN3
C7 C1R C1RL PLTP FAM163B ATP2B3 CYB561A3 CBLN4 GOLM1 DNER CD99L2 NPR1 FHL5 CD14 EPHX1 BCAN HAND1 ADGRV1 TBC1D4 KCNJ8 LRRC32 FMO2 MAP3K5 HSPB6 PDGFD
SDC3 MERTK SEPTIN4 KIF26A PTGDS WHRN STEAP4 H6PD SCD5 PENK NFASC HOXA10 VASH1 GPC1 TMEM204 ST3GAL4 C3 TNS2 MYL9 GPIHBP1 LUM SLC6A2 STAT5A PAMR1 HEPH
ALDH2 LONP1 C14orf132 NR5A1 CYP11B2 KCNQ1 TNXB VSTM2A PDGFRB USP35 HOXC10 DHX58 SLC37A2 VPS51 KCNK3 MOXD1 TMEM150C BBLN HOXC8 RGN CYP17A1 CTSD FADS2 AEBP1 ABCB4
PLXND1 ADGRA1 HDHD3 CYP21A2 SRPX MMRN2 EVX1 TSHZ2 STAB1 KCNK2 AOX1 AC009336.19 VEGFD HTR2B CCN3 C1S CALR4P PHYHIP NADK PLEKHO1 LHFPL6 SLC47A1 SHC3 SERPINA3 RBM22P3
PLCL2 ZCCHC24 PDGFRA C14orf180 TGFB3 PPP1R3G A2M SPON1 SEZ6L TCIRG1 PLD3 TIMP4 DEXI KNDC1 ASB13 RAPGEF4 FOSL2 NPTX2 WNT6 PTH1R SLC46A1 APCDD1 TBX3 LSP1 EPHX2
TMEM94 ITIH3 IL17RA NME3 TMOD1 HOXB6 DGAT1 ADRA2B STARD10 ARHGEF40 NRTN COLEC11 RAB31 PLBD2 DCHS1 PLPP1 TM7SF2 ADH1B ABCC3 SORCS3 NECAB3 EPHB4 PRKCA TRIM54 MAN1A1
REXO1 CYB5B CILK1 RNF150 MTRNR2L12 SST MGP ABCB1 ABCA8 BST2 MTRNR2L2 PEBP1 AADAC EMC9 HHIP FLVCR2 ZMYM3 GPAM PHYHIPL PODN SCARB1 SIPA1 INSM1 WNT11 SLC40A1
C1QTNF1 CYP11B1 POR GNPTG SPON2 BRAT1 RGS2 CALY SEC14L1 NKD1 CARHSP1 AKR1B1 OPLAH VAT1L INSR SSTR5 LMOD1 ADRA2C FCGR1A COBLL1 ITGA8 SSTR3 LILRB5 DLK1 ADCY5
TCAF1P1 PIK3R2 BHMT2 STAT5B KCNIP2 MAP3K15 RNF166 AP2A1 CERS2 HSPG2 RGS7BP KCNN2 ZNF444P1 CACNA1E SNX21 CBR1 SLC10A4 FGF11 MTRNR2L1 TMEM179 RP11-295K3.1 LEF1 CHRD CTD-2104P17.1 FERMT1
GML ANKS1A CPLX3 HIC1 CCN5 TST ADAMTS7 CYP21A1P SMAP2 ARSF CCDC69 ALDH1L1 FGFBP2 AGT ANKRD24 CROCC F10 SYBU NID1 F8 NGFR MXD4 LRRC8B AHDC1 ERN1
